# TGFBR3 regulates FGF2 signaling

Organism: Rattus norvegicus
Source: Reactome, Enrichment Map gene sets
Note: members projected from human orthologs

Genes (3):
Fgf2, Gipc1, Tgfbr3

Identifier: R-RNO-9839397.1
